kcns3
Homo sapiens, Harmonizome dataset GeneRIF Biological Term Annotations

potassium voltage-gated channel, modifier subfamily S, member 3. Voltage-gated potassium channels form the largest and most diversified class of ion channels and are present in both excitable and nonexcitable cells. Their main functions are associated with the regulation of the resting membrane potential and the control of the shape and frequency of action potentials. The alpha subunits are of 2 types: those that are functional by themselves and those that are electrically silent but capable of modulating the activity of specific functional alpha subunits. The protein encoded by this gene is not functional by itself but can form heteromultimers with member 1 and with member 2 (and possibly other members) of the Shab-related subfamily of potassium voltage-gated channel proteins. This gene belongs to the S subfamily of the potassium channel family. Alternatively spliced transcript variants encoding the same protein have been found for this gene. [provided by RefSeq, Sep 2013] (NCBI Entrez Gene Database, 3790)

Set type: biological term
Association: gene-biological term associations from literature-supported statements describing functions of genes
Measurement: association by literature curation

Genes (2):
- BMP2 (bone morphogenetic protein 2)
- KCNS3 (potassium voltage-gated channel modifier subfamily S member 3)
